Gene list: negative regulation of oocyte maturation (GO:1900194)
Species: Caenorhabditis elegans
Database: WormEnrichr library Coexpression Predicted GO Biological Process 2018
Set type: genes predicted for the term from their co-expression with genes already linked to it

Genes (200):
ZK524.4, usip-1, pfn-1, zif-1, vps-26, pigv-1, sel-11, tdpt-1, usp-46, cyb-2.2, nxf-2, Y73B6BL.29, skn-1, ctns-1, chin-1, T05H10.1, C01F1.6, ari-1.4, meg-1, marc-3, tsp-12, dvc-1, unc-57, tsen-54, eif-2A,
pygl-1, sun-1, abi-1, mes-1, rpn-7, tdc-1, gld-3, mex-6, daf-5, unc-11, gld-1, zwl-1, pie-1, dagl-2, srdf-3, ima-1, zer-1, cyld-1, egg-4, app-1, edc-3, ptr-2, exo-1, mek-1, cpna-3,
acl-3, dkf-2, mre-11, pak-2, nish-1, gla-3, cpg-2, mrp-4, zipt-11, C47E12.2, nos-1, rbg-3, ced-3, mex-1, sms-1, pgm-3, spr-2, sqv-1, mel-26, C55B6.1, hxk-1, pzf-1, pgap-1, air-1, zyg-11,
cec-10, zipt-7.1, wip-1, gst-44, pal-1, vacl-14, syp-2, apx-1, cdc-25.1, mtm-6, cpg-1, num-1, pitr-1, pde-3, ooc-3, dyn-1, cutc-1, npp-22, pyk-1, mex-5, pup-2, mei-2, npp-9, sqv-7, rpt-5,
rnp-8, gon-14, mom-2, C04B4.2, aka-1, gpd-4, fem-2, meg-4, his-74, egl-4, gna-2, atx-3, pkc-1, glp-1, szy-4, zipt-1, slfl-5, vps-35, C36A4.4, lin-45, fem-3, rde-3, gei-17, fath-1, nos-2,
pos-1, swah-1, lst-4, hrpk-1, kars-1, rilp-1, daf-41, tbp-1, lin-41, spn-4, par-5, oma-2, skpt-1, cpb-3, puf-3, snpc-1.2, rml-1, erl-1, ima-2, paqr-1, meg-3, lip-1, wago-4, sip-1, cyb-2.1,
plst-1, ufd-3, usp28, vha-7, kin-4, nfx-1, rpn-5, ikke-1, bre-3, hop-1, uba-1, T12C9.7, daf-18, sqv-5, K12D12.5, daz-1, F52B5.2, pas-1, spsb-2, plin-1, rcor-1, upp-1, ntl-2.2, ric-7, adm-4,
T09F3.2, F01G4.6, ran-3, samp-1, tbc-2, gen-1, tbc-8, dab-1, gpd-1, hrdl-1, meg-2, ptp-2, mtm-9, puf-5, cgh-1, cgt-3, puf-6, fsn-1, hmg-12, orc-1, rpt-1, ZK973.1, mrp-7, pas-6, cdc-48.1
